Disease: C9orf72 frontotemporal dementia and/or amyotrophic lateral sclerosis
Species: Xenopus tropicalis
Database: Alliance of Genome Resources disease annotations
Description: An amyotrophic lateral sclerosis that has material basis in mutation in the C9ORF72 gene on chromosome 9. It is characterized by adult onset of either frontotemporal dementia and/or amyotrophic lateral sclerosis.
Identifier: DOID:0060213
Synonyms: C9orf72-FTD/ALS; frontotemporal dementia and/or amyotrophic lateral sclerosis 1; FTDALS1
Parent terms: is a Frontotemporal Dementia and/or Amyotrophic Lateral Sclerosis
Evidence codes: IEA electronic annotation

Associated genes (1):
- c1h9orf72 (chromosome 1 C9orf72 homolog): implicated via orthology, IEA based on C9orf72 (Hsa)
